# ZNF85 (zinc finger protein 85)

Organism: Homo sapiens
Source: ChEA3 tissue library, other lower GI
Content: genes co-expressed with the factor in samples of this tissue

Co-expressed genes (300):
ZNF680, CEP85L, GPR137C, SUV39H2, ZNF93, PHF6, CTDSPL2, ALG10B, ZFYVE16, ZNF624, ZNF107, TAS2R20, AC007000.10, NRG4, MTBP, ZNF37BP, CBR4, RP11-526D8.11, PDE6C, ZNF737, EFCAB7, ZNF441, G2E3, PMS1, ZNF43,
BNIP3P26, TIGD7, ZNF354C, ATRX, ASB4, AACSP1, TAFA2, ZNF626, CLHC1, GGNBP1, KRABD5, ZNF721, ZNF709, CUL5, ZNF254, ZNF184, ZNF253, SPDYA, BCLAF1, KRR1, ZNF493, MTX3, AC008914.1, SMC6, ZMYM1,
CARF, AL596220.1, RP11-210N13.1, TRIM33, RFX3, ZNF92, SMARCAD1, ZNF732, CHML, U2SURP, OR11A1, ZNF736, WDR35, ZNF420, SCAF11, ZNF214, PUS7L, ZNF572, BNIP3P17, GPR180, HECTD2, ZNF117, PTPN4, FANCM, CDH12P2,
TRNT1, CHORDC1, KATNBL1, REST, TAS2R14, VNN3P, EIF4E, CEP290, MICU3, C18orf54, SEPTIN14, ZNF84, SFPQ, BNIP3P40, LECT2, ZNF678, INSL4, PABPC4L, TIMM9P2, AC026348.1, RP11-30L15.4, PRKAA2, SLC39A10, FZD3, TRIM23,
BNIP3P39, PTBP2, TIA1, RP11-255H23.2, MTF2, CNOT7, ZNF727, RUFY2, DGKH, RBM26, PTAR1, AP000866.1, IFT80, ANGEL2, BMPR1B, ZNF781, ZBED8, CTD-2623N2.3, SP4, PCDHB12, ZNF260, CASD1, SLFN12, ZNF510, DNAJB14,
RFTN2, ERGIC2, GEN1, POLI, HFM1, LZTFL1, KLHL7, ZMYM5, APPL1, ZPBP2, ERI1, KRR1P1, ZDHHC17, RP11-613F22.6, SPATA6, MRE11, PAPOLG, RP1-290F12.3, FGFR1OP2, SMAD5, RP11-586E1.1, RP11-678L1.1, TMEM106B, SMC5, RNF138,
ALG6, GCFC2, RP11-474D14.2, ZBTB26, ZNF195, CRYZP1, TAF1B, ZNF726, ZNF708, TRUB1, ZBED5, TUBE1, CHIC1, FAM76B, ZNF300, WHAMMP2, NAA16, PPM1L, IFNW1, PARPBP, PFN1P2, C1GALT1P1, N4BP2L2, CPSF6, GPR135,
RP11-611L7.2, RP13-210D15.8, RP3-382I10.7, GNPDA2, ZNF180, DPY19L2P1, APLF, TAF1A, ZNF443, POT1, GYPE, DNM1L, MIB1, RUFY3, ZFP1, ICE2, PCNX4, CTD-2062F14.2, ACSBG2, CATSPERE, RBAK, ZNF730, OXR1, DTWD1, XPO1,
ZNF667, MIER1, DHX36, DEFB122, RPE, ZBTB41, SLC25A36, GLYAT, ZNF326, EPM2AIP1, TAS2R19, ARL6, RP11-522B15.6, ZNF676, OTUD6B, NEDD1, GLMN, THOC1, ZNF660, MSANTD3-TMEFF1, ELMOD2, TMTC3, SOHLH2, B3GALNT1, DPY19L1P1,
PMP2, INTS2, ADAM22, PHIP, POLE2, CCDC66, RP11-64D22.1, DSCC1, TRAPPC6B, CCNT2, AEBP2, USP1, ETAA1, ZFP2, DCAF17, HAUS6, SYNCRIP, RP11-313J2.1, HACE1, MYEF2, DZIP3, CTC-412M14.5, TTC33, NHS, ZFP69,
GTF2A1, KLF8, SUZ12, PIBF1, CCDC14, OR7E162P, ZNF14, RBBP4, ZNF37A, ZFAND4, RP11-995C19.2, SPATA2P1, GPR85, KATNAL1, ZNF780B, SOCS4, TASOR, FOXD4L5, TTC14, CCNJ, RP11-219A15.1, ZNF470, ZNF197, ZMYM2, TRIM60P18,
KANSL1L, SRSF10, TMEM167A, TAS2R31, KLHDC1, CDC27, WDR36, TEX35, ZNF25, PPIP5K2, OSBPL8, MATR3, ZNF597, GLIPR1L1, TRMT13, APPBP2, SNRNP48, KCNIP4, BEND6, THNSL1, YIPF6, MSANTD4, DDX6, FANCB, CNTNAP3P1
